Disease: APP-related cerebral amyloid angiopathy
Species: Danio rerio
Database: Alliance of Genome Resources disease annotations
Description: A cerebral amyloid angiopathy that has material basis in an autosomal dominant mutation of APP on chromosome 21q21.3.
Identifier: DOID:0070028
Synonyms: Cerebral Amyloid Angiopathy, App-Related; Cerebral Hemorrhage with Amyloidosis, Hereditary, Dutch Type; cerebroarterial amyloidosis, APP-related; HCHWAD; hereditary amyloidosis with cerebral hemorrhage, Dutch variant
Parent terms: is a autosomal dominant disease; is a Cerebral Hemorrhage; is a Familial Amyloidosis; is a cerebral amyloid angiopathy
Evidence codes: IEA electronic annotation

Associated genes (2):
- appa (amyloid beta precursor protein a): implicated via orthology, IEA based on APP (Hsa)
- appb (amyloid beta precursor protein b): implicated via orthology, IEA based on APP (Hsa)
